regulation of extracellular exosome assembly
Gallus gallus, Gene Ontology annotations

Any process that modulates the frequency, rate or extent of extracellular vesicular exosome assembly.

Identifier: GO:1903551
Synonyms: regulation of extracellular vesicular exosome assembly
Parent terms: is a regulation of organelle assembly
Regulates: regulates extracellular exosome assembly
Child terms with annotated genes: positive regulation of extracellular exosome assembly (3)
Aspect: biological process
Evidence codes: IEA electronic annotation

Genes annotated directly (1):
- STAM (signal transducing adaptor molecule): involved in, IEA

Further genes annotated to more specific terms (3):
SDC4, SDCBP, SDC1
